Organism: Homo sapiens
Source: DisGeNET, all sources
Class: Finding

Score 0.1 to 0.3 (21):
ARSA TPP1 EEF2 GJB1 ATXN3 MT-ATP6 PEX10 POLG PSAP ALDH18A1 SPTBN2 UBE3A XPA SETX SYNE1 ATP13A2 SACS ANO10 MTPAP TWNK FA2H

Disease: Progressive gait ataxia
UMLS: C1843885
